LINC01853
Homo sapiens, Enrichr library lncHUB lncRNA Co-Expression

Set type: genes whose expression correlates most with the named gene across public RNA-seq samples
Resource: https://amp.pharm.mssm.edu/lnchub/

Genes (100):
ACAD10, AGXT, AIF1L, AKR1B1, AKR1C3, AKR1C8, ALDH1A1, ANGPTL8, AQP2, ARHGEF10L, ARMC7, BECN2, BLOC1S5, C12orf43, CCDC198, CDH16, CDRT15L2, CEBPA, CENPS, CFH, CHRD, CREB3L3, CRIP3, CRYZ, DUXA,
DYNC2LI1, EPS8L2, ERICH5, FAHD1, FGGY, FMO1, FXYD2, FXYD4, GAMT, GLRX, GLS, GPR88, GPRC5C, HAL, HNF1A, HNF1B, HOGA1, HPN, HTATIP2, IMPA2, KCP, LBP, LRG1, MAGEC3, MLXIPL,
MPC2, MRNIP, MSRB1, NAA11, NR1H4, OAF, OR2J1, OR56A3, OR56A4, OR5AU1, PDF, PF4V1, PLIN5, PPP1R1A, PTGR1, PXMP2, RBMY1F, RBMY1J, RGS14, SCCPDH, SGK2, SHMT1, SLC14A2, SLC22A24, SLC25A30,
SLC6A12, SLCO4C1, SLCO6A1, SMTNL2, SQSTM1, SSX1, SSX7, SUMO4, TDO2, TEX11, TFPI, TM4SF20, TMEM171, TMEM176A, TMEM176B, TSPAN33, TSPY1, TSPY10, TSPY2, TSPY3, TSPY4, TSPY8, TSPY9, UGT2B4, WNT9B
